Organism: Homo sapiens
Source: MSigDB 2026.2.Hs, Human Phenotype Ontology

Members (13):
CFAP221 CRLS1 FRAS1 LZTR1 MDFIC NEXN NUP88 PI4KA RHD THOC2 THSD1 TTC7A WNT4

Gene list: HP_ABNORMAL_FETAL_PULMONARY_MORPHOLOGY
Abnormal fetal pulmonary morphology. An anomalous structural finding of the fetal lungs. Terms in this subhierarchy are restricted to findings that can only be observed in the prenatal period. Other HPO terms can also be used to describe fetal phenotypes. []
Exact source: HP:0034243
